Transcription factor: ZNF780B (zinc finger protein 780B)
Species: Homo sapiens
Database: ChEA3 tissue library, breast
Content: genes co-expressed with the factor in samples of this tissue

Co-expressed genes (300):
ACTR3C HELB ZFP14 LRIG2 POU5F2 ZNF891 ZNF765 ZNF774 ZNF429 GABPB2 SCAI ZNF793 ZNF280D ALPK1 MRPS17P1 KCNJ14 ZNF813 RILPL2 ZNF667 ZNF283 CCDC30 ZNF566 ZNF850 ATP6V0A2 ZNF546
SCART1 AGO3 ZNF506 GPATCH2L HRK GK5 MPV17L MAPKAPK5 RHBG ZNF562 GTF2IRD2 ZNF8 FAM153CP ZNF383 ACOT11 TCEANC2 ZNF519 CFLAR RPS6KA5 MDM4 MTO1 KIR3DX1 ZNF445 CA5A CSPG4P12
INTS6 SLC35E3 SCAND2P ZNF785 ZNF726 SLC22A25 RP11-646I6.3 ZNF154 ZNF713 RP11-586D19.1 KCNE1 SLC16A10 SHPRH DDX50P1 TIGD1 FRK ZNF268 ZNF264 POLR1HASP ZNF714 C2orf81 ZNF844 ZNF37BP RP11-252A24.2 RP11-111M22.2
BSN BMS1P1 ZFP30 SLC35A3 FGD2 ACBD7 RP11-613E4.5 CHP2 ZNF440 CENPC NPFFR1 ABRAXAS1 NPIPB4 ZNF483 MBD5 ZNF766 AFG2A TRMT9B TYW5 WDPCP NPHP3 INTU RGPD5 GPR82 DELEC1
CYB5R5 ZSCAN30 SCN2B N4BP2L2 RPAP2 ASB3 SPATA31C1 ZBTB25 PGPEP1 ZNF605 ZNF430 ZNF100 ZNF141 MS4A10 MEIOC ODF2L REV3L GALR1 ZNF829 CCDC125 LRRC74B HAUS3 TOGARAM2 TMEM182 ZBTB37
RP11-231P20.2 PUS7L REL ZNF225 CTCFL C2orf92 DNAH17 CNKSR3 TVP23C MCF2L2 THAP6 TMEM116 ZNF674 ZNF556 OLA1P3 INO80C FBXW12 NOS1 PLEKHA5 ACSL6 PLA2G4D KPNA5 FGF13 NOPCHAP1 TMEM67
STOML1 IFT22 CTD-2026D20.3 ZNF738 LINC02210 NPAP1 ATXN3 NCBP3 RAB3IP SANBR ZNF250 MORC4 TBX4 NMNAT1 XPNPEP3 MACROD2 ZNF417 CACNB4 RASEF AKAP6 CLNK SLC25A16 SLC30A4 PPP5D1P DNAL1
SNX29P2 TBC1D32 CHST12 WTIP ZNF90P1 ZNF621 RDH13 MISO1 KLRD1 TMEM236 PCDHA10 ARL17B SPATA31A7 UBN2 RP11-1016B18.1 DPY19L3 HTN1 HYKK DPY19L2P2 ALG11 MIPOL1 EFCAB6 VPS13B RP11-169L17.3 HINFP
C2CD3 SPRYD4 SCN3B GVQW1 TMEM212 CYSLTR1 RNF115 ZNF675 WDR17 SLC22A9 DCAF16 ASPA CYP3A5 ZNF814 ZNF397 ANKRD36BP2 CEP126 WDR97 MORN3 MMS22L ANKRD44 BHLHE23 KANSL1L RP4-673D20.3 CFAP69
AP4S1 HLA-DQA1 RNF125 TCTN1 SAG RP11-814E24.3 ABHD18 ARHGAP28 LCLAT1 ZNF554 SMAD2 TNIP3 ZNF620 TMEM169 ORC4 ZNF789 FTO PLCXD1 CCDC158 BLOC1S6 DACT3 PPIP5K2 RP11-791G16.2 CROCCP3 ZNF37A
UBE2Q2P2 RP11-1023L17.1 AC156455.2 PKNOX1 ATP1A4 KLHL33 GSG1 USHBP1 SLC7A14 ZNF321P PHC3 MTRFR ZNF124 RAD51D METTL2B DYNC2LI1 KIAA1958 PPP2R2B ORAI2 TOR1AIP2 OR8D2 TAF1 FAM241A IRGQ GPALPP1
IRAK1BP1 SULT1B1 CYP11B2 FAM227A XRCC2 ARSG C5AR2 HTRA4 TCAF2 ICE2 ADAM32 RP11-320P11.1 CLN5 SLFN12L TMEM220 SRRM4 AC105339.1 OR6L1P DDX25 AOC4P RP11-388E23.3 SLC25A5P9 SFT2D2 OR5M3 RP11-339B9.1
